Organism: Homo sapiens
Source: Harmonizome dataset GeneRIF Biological Term Annotations
Set type: biological term
Association: gene-biological term associations from literature-supported statements describing functions of genes
Measurement: association by literature curation

Genes (10):
SP1, HBG1, TAF9, PPM1B, SP3, KLF1, SMARCA4, HBE1, UBA52, HBB

Set: eklf
